diabetic neuropathy
Mus musculus, Alliance of Genome Resources disease annotations

Peripheral, autonomic, and cranial nerve disorders that are associated with DIABETES MELLITUS. These conditions usually result from diabetic microvascular injury involving small blood vessels that supply nerves (VASA NERVORUM). Relatively common conditions which may be associated with diabetic neuropathy include third nerve palsy (see OCULOMOTOR NERVE DISEASES); MONONEUROPATHY; mononeuropathy multiplex; diabetic amyotrophy; a painful POLYNEUROPATHY; autonomic neuropathy; and thoracoabdominal neuropathy. (From Adams et al., Principles of Neurology, 6th ed, p1325)

Identifier: DOID:9743
Synonyms: asymmetric diabetic proximal motor neuropathy; diabetic amyotrophies; Diabetic Amyotrophy; diabetic asymmetric polyneuropathies; Diabetic Asymmetric Polyneuropathy; diabetic mononeuropathies
Parent terms: is a peripheral nervous system disease; is a neuropathy; is a Diabetes Complications
Child terms with annotated genes: diabetic autonomic neuropathy (1); diabetic polyneuropathy (1)
Evidence codes: IEA electronic annotation

Associated genes (67):
- Adipoq (adiponectin, C1Q and collagen domain containing): marker via orthology, IEA based on ADIPOQ (Hsa)
- Adra2b (adrenergic receptor, alpha 2b): implicated via orthology, IEA based on ADRA2B (Hsa)
- Ager (advanced glycosylation end product-specific receptor): marker via orthology, IEA based on AGER (Hsa)
- Akr1b1 (aldo-keto reductase family 1 member B): implicated via orthology, IEA based on AKR1B1 (Hsa); IEA based on Akr1b1 (Rno)
- Aldh2 (aldehyde dehydrogenase 2, mitochondrial): implicated via orthology, IEA based on ALDH2 (Hsa)
- Bad (BCL2-associated agonist of cell death): implicated via orthology, IEA based on Bad (Rno)
- Bdkrb1 (bradykinin receptor, beta 1): implicated via orthology, IEA based on Bdkrb1 (Rno)
- Bdnf (brain derived neurotrophic factor): implicated via orthology, IEA based on Bdnf (Rno)
- Becn1 (beclin 1, autophagy related): marker via orthology, IEA based on Becn1 (Rno)
- Casp3 (caspase 3): marker via orthology, IEA based on Casp3 (Rno)
- Ccl5 (C-C motif chemokine ligand 5): marker via orthology, IEA based on CCL5 (Hsa)
- Cd63 (CD63 antigen): marker via orthology, IEA based on CD63 (Hsa)
- Cnr1 (cannabinoid receptor 1): implicated via orthology, IEA based on Cnr1 (Rno)
- Crp (C-reactive protein, pentraxin-related): marker via orthology, IEA based on CRP (Hsa)
- Epo (erythropoietin): implicated via orthology, IEA based on EPO (Hsa)
- F7 (coagulation factor VII): marker via orthology, IEA based on F7 (Hsa)
- Fgf2 (fibroblast growth factor 2): implicated via orthology, IEA based on FGF2 (Hsa)
- Fto (FTO alpha-ketoglutarate dependent dioxygenase): implicated via orthology, IEA based on FTO (Hsa)
- Ggt1 (gamma-glutamyltransferase 1): marker via orthology, IEA based on GGT1 (Hsa)
- Ghrl (ghrelin): implicated via orthology, IEA based on GHRL (Hsa)
- Gja1 (gap junction protein, alpha 1): marker via orthology, IEA based on GJA1 (Hsa)
- H19 (H19, imprinted maternally expressed transcript): marker via orthology, IEA based on H19 (Hsa)
- Hgf (hepatocyte growth factor): implicated via orthology, IEA based on HGF (Hsa)
- Hhip (Hedgehog-interacting protein): marker via orthology, IEA based on Hhip (Rno)
- Hif1a (hypoxia inducible factor 1, alpha subunit): marker via orthology, IEA based on HIF1A (Hsa)
- Hspa1b (heat shock protein family A (Hsp70) member 1B): implicated via orthology, IEA based on HSPA1B (Hsa)
- Ifng (interferon gamma): implicated via orthology, IEA based on IFNG (Hsa)
- Igf1 (insulin-like growth factor 1): marker via orthology, IEA based on IGF1 (Hsa) | implicated via orthology, IEA based on Igf1 (Rno)
- Igf1r (insulin-like growth factor I receptor): implicated via orthology, IEA based on InR (Dme)
- Il15 (interleukin 15): marker via orthology, IEA based on IL15 (Hsa)
- Il1b (interleukin 1 beta): marker via orthology, IEA based on Il1b (Rno)
- Insr (insulin receptor): implicated via orthology, IEA based on InR (Dme), Insr (Rno)
- Insrr (insulin receptor-related receptor): implicated via orthology, IEA based on InR (Dme)
- Itgam (integrin alpha M): marker via orthology, IEA based on ITGAM (Hsa)
- Lrrk2 (leucine-rich repeat kinase 2): marker via orthology, IEA based on Lrrk2 (Rno)
- Mapk14 (mitogen-activated protein kinase 14): implicated via orthology, IEA based on Mapk14 (Rno)
- Mbl2 (mannose-binding lectin (protein C) 2): marker via orthology, IEA based on MBL2 (Hsa)
- Mbp (myelin basic protein): marker via orthology, IEA based on Mbp (Rno)
- Mir210 (microRNA 210): marker via orthology, IEA based on MIR210 (Hsa)
- Mir499 (microRNA 499): implicated via orthology, IEA based on MIR499A (Hsa)
- Mmp9 (matrix metallopeptidase 9): marker via orthology, IEA based on MMP9 (Hsa)
- Mpz (myelin protein zero): marker via orthology, IEA based on Mpz (Rno)
- Ngf (nerve growth factor): marker via orthology, IEA based on Ngf (Rno)
- Ngfr (nerve growth factor receptor (TNFR superfamily, member 16)): marker via orthology, IEA based on Ngfr (Rno)
- Notch1 (notch 1): marker via orthology, IEA based on NOTCH1 (Hsa)
- Nrg1 (neuregulin 1): marker via orthology, IEA based on Nrg1 (Rno)
- Ntrk1 (neurotrophic tyrosine kinase, receptor, type 1): marker via orthology, IEA based on Ntrk1 (Rno)
- Ntrk2 (neurotrophic tyrosine kinase, receptor, type 2): marker via orthology, IEA based on Ntrk2 (Rno)
- Pgf (placental growth factor): implicated via orthology, IEA based on PGF (Hsa)
- Plat (plasminogen activator, tissue): marker via orthology, IEA based on PLAT (Hsa)
- Ptgs2 (prostaglandin-endoperoxide synthase 2): implicated via orthology, IEA based on Ptgs2 (Rno)
- Ptx3 (pentraxin related gene): marker via orthology, IEA based on PTX3 (Hsa)
- Retn (resistin): marker via orthology, IEA based on RETN (Hsa)
- Sigmar1 (sigma non-opioid intracellular receptor 1): marker via orthology, IEA based on Sigmar1 (Rno)
- Sord (sorbitol dehydrogenase): implicated via orthology, IEA based on Sord (Rno)
- Srebf1 (sterol regulatory element binding transcription factor 1): marker via orthology, IEA based on Srebf1 (Rno)
- Tgfb1 (transforming growth factor, beta 1): marker via orthology, IEA based on Tgfb1 (Rno)
- Tgfb2 (transforming growth factor, beta 2): marker via orthology, IEA based on Tgfb2 (Rno)
- Tgfb3 (transforming growth factor, beta 3): marker via orthology, IEA based on Tgfb3 (Rno)
- Tlr4 (toll-like receptor 4): implicated via orthology, IEA based on TLR4 (Hsa); IEA based on Tlr4 (Rno)
- Tnf (tumor necrosis factor): marker via orthology, IEA based on Tnf (Rno)
- Trpa1 (transient receptor potential cation channel, subfamily A, member 1): implicated via orthology, IEA based on Trpa1 (Rno)
- Trpv1 (transient receptor potential cation channel, subfamily V, member 1): marker via orthology, IEA based on Trpv1 (Rno)
- Ucp2 (uncoupling protein 2 (mitochondrial, proton carrier)): implicated via orthology, IEA based on UCP2 (Hsa)
- Ucp3 (uncoupling protein 3 (mitochondrial, proton carrier)): implicated via orthology, IEA based on UCP3 (Hsa)
- Vcam1 (vascular cell adhesion molecule 1): marker via orthology, IEA based on VCAM1 (Hsa)
- Vegfa (vascular endothelial growth factor A): implicated via orthology, IEA based on VEGFA (Hsa)
